# maternal effect lethal emb WBPhenotype:0000052

Organism: Caenorhabditis elegans
Source: WormEnrichr library RNAi Phenotypes WormBase 2018
Set type: genes associated with a phenotype

Genes (12):
dli-1 daam-1 mel-46 aph-2 src-1 gpa-16 rad-51 tofu-6 pen-2 rfc-3 pho-1 aph-1
